Organism: Homo sapiens
Source: DSigDB
Evidence: PubChem bioassay activity

Targets (2):
- STK33 (serine/threonine kinase 33)
- TDP1 (tyrosyl-DNA phosphodiesterase 1): Potency 0.0251 uM; Potency 0.0708 uM

Compound: Picropodophyllin
